Organism: Homo sapiens
Source: Harmonizome dataset DisGeNET Gene-Disease Associations
Set type: disease
Association: gene-disease associations curated from genetic association studies
Measurement: genetic association by data aggregation from genome-wide association and other genetic association studies

Genes (39):
AGER, APCS, APOA2, B2M, CD14, CRP, CYCS, GSN, HERPUD1, HEY2, HGF, HLA-DRB1, IAPP, IFNA2, IL18, IL1A, IL1B, IL1RN, IL6, IL6R, LEP, LTF, MAZ, MBL2, MEFV,
MMP1, MOK, NLRP3, PLG, PYCR1, SAA1, SAA2, SAA4, TARDBP, TLR2, TLR4, TNF, TNFRSF1A, TTR

Set: Reactive Systemic Amyloidosis
Link: https://www.disgenet.org/browser/0/1/0/C0221014
